Organism: Homo sapiens
Source: Rat Genome Database disease ontology annotations
Further genes annotated only to more specific terms: 508
Evidence codes: EXP inferred from experiment; IDA direct assay; ISO sequence orthology

Genes annotated directly (10):
- METTL3 (methyltransferase 3, N6-adenosine-methyltransferase complex catalytic subunit): EXP from CTD PMID:40919662
- BMP4 (bone morphogenetic protein 4): treatment, IDA PMID:16447218
- NPPC (natriuretic peptide C): EXP from CTD PMID:17676597
- MT2A (metallothionein 2A): ISO PMID:17606507
- COL11A2 (collagen type XI alpha 2 chain): EXP from CTD PMID:11668593
- GATA2 (GATA binding protein 2): EXP from CTD PMID:20707411
- FGF14 (fibroblast growth factor 14): EXP from CTD PMID:11241832
- MMP3 (matrix metallopeptidase 3): ISO PMID:20153826
- COL2A1 (collagen type II alpha 1 chain): EXP from CTD PMID:27028940
- EDN1 (endothelin 1): EXP from CTD PMID:20707411

Disease: cartilage disease
A connective tissue disease that is located in cartilage.
Identifier: DOID:1222
Synonyms: cartilage diseases; cartilage disorder; chondropathy
Parent terms: is a musculoskeletal system disease; is a connective tissue disease
Child terms with annotated genes: autosomal recessive cutis laxa type IC (1); laryngomalacia (69); Tietze's syndrome (1); osteochondrodysplasia (381); articular cartilage disease (2); Keutel Syndrome (1); Tracheobronchomalacia (25); Pectus Carinatum (86); Osteochondritis (1)
